Organism: Homo sapiens
Source: Harmonizome dataset TargetScan Predicted Nonconserved microRNA Targets
Set type: microRNA
Association: target gene-microRNA associations predicted using nonconserved miRNA seed sequences
Measurement: association by computational motif search

Genes (558):
SLC25A13, ADGRD1, NUDT7, ERLIN2, LILRB1, TBCC, ZNF684, CIMIP6, TP53TG3, SLC25A38, STPG4, BUD23, GTF2IRD2B, TNFRSF19, ARF6, MED28, TMEM26, CTR9, UGP2, CLSPN, IP6K3, ZNF423, ZFP41, TP53TG3B, ANO9,
NUP35, GTF2IRD2, RIPK2, NDUFA9, CRIPT, KCTD8, NFXL1, UFSP2, ELP3, MPC1, RAB37, TP53TG3C, ACLY, SLC25A5, LINC02860, RCOR3, CELA1, RIT1, ASCC3, KRTAP4-4, SETD4, TMEM209, SLC6A5, PTPRZ1, EMP2,
KDM4E, GARIN6, SYNJ2BP, SPEN, DPYD, RNF139, RAVER2, FAM153A, MAP4K3, TMEM200A, BBS12, COG8, PIEZO2, RNGTT, SCAMP1, CCNJ, NXN, SMC2, CD24, OPN3, LSM5, MTMR8, ARFIP1, TAF9B, PDF,
PPP1R3F, ZNF470, FAM13A, ARHGEF2, RPS10-NUDT3, C14orf39, STK38L, POLR3F, TMEM207, ENDOD1, PRELID1, CC2D2B, ASPG, DDX23, VPS8, TRIM48, NES, CHRDL1, NUDT3, POFUT3, WDR72, FGF2, STYK1, SELP, ANKMY2,
INHBA, ZFP90, PPP2R5A, MBL2, MXRA5, SLC4A2, IQCB1, KATNBL1, SNED1, ACBD3, LYSMD4, MTMR10, MFF, SH3GL2, HYOU1, CTNS, CEP44, IBTK, PSTPIP2, MAN1A1, ACTMAP, TMEM221, DNAJC25, VCP, BAIAP2,
ZNF641, TCIM, CRYBG1, ABTB2, AMOTL1, PTPRD, SLC41A3, CDKN2D, GFOD1, RBM22, RBPMS, ATP11B, AADAT, AP5Z1, DROSHA, SPDL1, GFRAL, ZNF554, ZNF551, LCOR, SFTPB, RMND5A, ITPR2, NID1, PLG,
SLC38A9, ZBTB8B, AGAP9, TUBB3, AMER1, FAM153CP, NPIPB3, SPATC1L, CDKL4, CDC14A, ACSL6, UBXN2B, ZPLD1, MAVS, RASAL1, ORMDL1, C1QTNF2, NPIPA1, TBX1, FST, OGG1, UFC1, NNT, CEP152, DICER1,
LUZP4, MTTP, GMPR2, SOX13, CYB561D1, RTKN2, CLCN6, OR11A1, RHOC, SLC35B2, CASC3, NAP1L1, ABCA13, MBOAT2, PAQR3, SLC36A3, TCEANC2, RIMKLA, USP15, TDP2, FANCA, MRPS6, RADX, NSMCE2, HTRA3,
KBTBD12, ZC3H12D, DDX46, PSMB2, LSM14A, TTPA, THUMPD1, EDIL3, DDX18, GNE, LY9, GARIN3, TRIM2, KRT79, SMAD5, DMRT2, ARHGAP5, MEIG1, HSPA12A, AHI1, N4BP2, CAMK2D, COQ7, MYO5A, TRIM59,
UBR7, MSL3, UBE2G2, ABCD3, C6orf47, SLC26A7, ZNF331, ZC3HAV1, SELPLG, RNFT1, ZNF501, ZNF772, PNMA8B, TKTL2, TPST1, MAML3, ID2, LRRN3, SQOR, CDK15, HHAT, THUMPD3, SYN2, AGMAT, MYBL1,
CHRNE, CTDSPL2, TIGD2, BRD2, PCDHB7, TRIM52, UBAC2, IL1RN, C20orf202, GATB, CAPN7, KDM4C, KRTAP3-3, AK4, PDCD2, MAGEC1, MAPK10, TRIM38, TOPORS, CSTF3, SYT16, ACBD6, TBXT, SVIP, C22orf23,
ASB14, CRIM1, COL22A1, C10orf95, F7, MAML2, CNTNAP3B, AMPD2, EPHA6, OR13A1, LRRFIP1, ADAMTS9, NXPH2, FDXACB1, NEU3, CLIC2, ATP11C, LILRB5, MRPL19, LILRB2, CNTNAP3, SEPSECS, SERP1, CALD1, PRRC2B,
MTHFD1L, IL5, SLC39A14, FAM76B, SDC2, SLC12A6, CLEC6A, CERT1, MMP20, LYSET, RNLS, SDR39U1, NSUN4, ZNF521, PRKD3, IDH1, RTL4, SLC25A32, PFN2, TRADD, ATP9B, MARCHF5, GPA33, PRXL2B, CCDC22,
SPATS2, ZNF106, TSHZ3, TGIF2, DLX2, PDLIM3, TOX3, ATP8A1, PAFAH2, C10orf88, TRIM40, CERS3, MEF2A, GRIA4, CCDC144NL, SLC9B1, ZFTA, OCM, PPP1R26, SCML4, HIPK1, CC2D1B, PARP11, TOM1L1, MED13L,
STAT5A, ZMYM6, PNMA1, ZNF587, NFIB, RS1, ACTL10, PDE11A, TMEM41A, AGAP4, SLC1A4, FANCM, SYT15, AGAP5, KDELR2, POLR2K, AGAP6, PKP2, QKI, PDS5A, KCND2, KRT20, POLR1D, CACNB1, CTPS1,
MAP3K7, TOMM70, EGLN3, OCM2, PPP1R8, ASGR1, PIP4K2B, ZHX1, SMYD1, AGAP7P, P2RX7, C2CD4D, AGAP11, HACD3, ATAD1, PTGS1, ARHGAP19, RGS2, OSBPL1A, COG6, DYTN, INA, POU2F1, NLE1, NTRK2,
NMNAT1, UBXN6, CDK17, TRIM67, HECW2, RFWD3, EGF, GABPA, YAF2, BCAP29, COX11, ESRP2, TDRKH, WIPF3, RPL15, CAPN6, UEVLD, CEACAM5, SORCS1, FLI1, RIC1, SNX3, PPP1R1A, PPP1R3C, ZNF625,
VAMP7, CALML3, BUB3, TPRX1, TBC1D23, ADNP2, CCBE1, WWC1, HAUS4, RAB8B, TMEM107, QSER1, SYNGR2, MSTN, CAVIN1, SLC35E4, NHS, PAQR8, C5AR1, POLD3, MPZL1, NFATC2IP, TOX4, DPY19L3, RIN2,
ANO3, RETREG1, STS, GPR39, SYNPR, IDE, MMD, AASDHPPT, HLA-DPA1, KRTAP6-3, HLA-DOB, PRKAG3, RPL36A, TMEM67, ZNF84, CCT6A, PALM2AKAP2, HTT, RABIF, SLC5A12, MAPRE2, ZCCHC2, TRAM1, B3GALT2, ENPP1,
STKLD1, YEATS2, FAM177B, TMEM203, BECN1, MORN4, CD40LG, PEX13, KBTBD11, NIT1, ZNF721, WDCP, UPK1B, PHACTR3, ZNF561, DEFB121, ARMC6, HENMT1, DKK2, AMZ1, OLFM1, LIN7A, TNIP3, SCN3A, UTY,
RHBDD1, PHETA2, FEM1A, HBP1, NPL, RAN, KRIT1, PODXL, RAB23, GNG12, NCBP3, AWAT2, UBE2D4, FLVCR1, PGRMC1, KCNS2, RPS6KA6, L1TD1, RGPD1, CHORDC1, RYR3, RNF111, ZNF257, CELF4, GRB10,
CTNNA1, NEB, FCHO2, LMLN, NOS1, TMEM123, RPGR, FRMPD2, KIF2B, SIRPB1, TUBGCP5, EXO5, KIF15, ZNF322P1, PLAG1, FAM32A, CD27, KDM3A, NUSAP1, CENPV, EXOC5, ZKSCAN2, ANKRD10, CSNK2B, HMGA2,
SEMA6C, BRAP, HUS1, IQSEC1, ORMDL2, POLE3, MTERF3, IQGAP3

Gene list: hsa-miR-509-5p
Link: http://www.targetscan.org/cgi-bin/targetscan/vert_70/targetscan.cgi?mirg=hsa-miR-509-5p
